16270046-SuppTable1
Homo sapiens, Harmonizome dataset GeneSigDB Published Gene Signatures

Study: PMID:16270046
Link: http://genesigdb.org/genesigdb/signaturedetail.jsp?signatureId=16270046-SuppTable1
Set type: PubMedID
Association: gene-PubMedID associations by PubMedID of publication reporting gene signature
Measurement: association by data aggregation

Genes (107):
- IKBKE (inhibitor of nuclear factor kappa B kinase subunit epsilon)
- TBK1 (TANK binding kinase 1)
- IL1A (interleukin 1 alpha)
- JUN (Jun proto-oncogene, AP-1 transcription factor subunit)
- IRF5 (interferon regulatory factor 5)
- TNFAIP1 (TNF alpha induced protein 1)
- NFKB1 (nuclear factor kappa B subunit 1)
- TRADD (TNFRSF1A associated via death domain)
- TNFAIP3 (TNF alpha induced protein 3)
- ICAM3 (intercellular adhesion molecule 3)
- CSF1R (colony stimulating factor 1 receptor)
- IRF1 (interferon regulatory factor 1)
- TNFRSF4 (TNF receptor superfamily member 4)
- IRAK1 (interleukin 1 receptor associated kinase 1)
- TRAF2 (TNF receptor associated factor 2)
- CD40 (CD40 molecule)
- IL36RN (interleukin 36 receptor antagonist)
- NFRKB (nuclear factor related to kappaB binding protein)
- IKBKB (inhibitor of nuclear factor kappa B kinase subunit beta)
- RELB (RELB proto-oncogene, NF-kB subunit)
- JUND (JunD proto-oncogene, AP-1 transcription factor subunit)
- NFKBIE (NFKB inhibitor epsilon)
- IL1R1 (interleukin 1 receptor type 1)
- CSF3 (colony stimulating factor 3)
- IL1R2 (interleukin 1 receptor type 2)
- MYC (MYC proto-oncogene, bHLH transcription factor)
- CD3G (CD3 gamma subunit of T-cell receptor complex)
- JUNB (JunB proto-oncogene, AP-1 transcription factor subunit)
- IL4R (interleukin 4 receptor)
- CSF3R (colony stimulating factor 3 receptor)
- SELL (selectin L)
- CFLAR (CASP8 and FADD like apoptosis regulator)
- CSF2RB (colony stimulating factor 2 receptor subunit beta)
- NFKB2 (nuclear factor kappa B subunit 2)
- RIPK1 (receptor interacting serine/threonine kinase 1)
- CSF2 (colony stimulating factor 2)
- ICAM1 (intercellular adhesion molecule 1)
- TNFRSF11B (TNF receptor superfamily member 11b)
- TRAF4 (TNF receptor associated factor 4)
- CD6 (CD6 molecule)
- CCRL2 (C-C motif chemokine receptor like 2)
- MAP3K14 (mitogen-activated protein kinase kinase kinase 14)
- TNFSF10 (TNF superfamily member 10)
- IRF6 (interferon regulatory factor 6)
- CD5 (CD5 molecule)
- IRF4 (interferon regulatory factor 4)
- SRF (serum response factor)
- TNFAIP6 (TNF alpha induced protein 6)
- RELA (RELA proto-oncogene, NF-kB subunit)
- TNF (tumor necrosis factor)
- FADD (Fas associated via death domain)
- NFKBIA (NFKB inhibitor alpha)
- IL36G (interleukin 36 gamma)
- CD4 (CD4 molecule)
- IL2RG (interleukin 2 receptor subunit gamma)
- RIPK3 (receptor interacting serine/threonine kinase 3)
- TNFRSF10B (TNF receptor superfamily member 10b)
- IL33R (interleukin 33 receptor)
- TNFRSF17 (TNF receptor superfamily member 17)
- TNFSF13 (TNF superfamily member 13)
- TNFSF11 (TNF superfamily member 11)
- IL1RN (interleukin 1 receptor antagonist)
- IRF3 (interferon regulatory factor 3)
- TRAF3 (TNF receptor associated factor 3)
- IL10RB (interleukin 10 receptor subunit beta)
- MYCN (MYCN proto-oncogene, bHLH transcription factor)
- IFNG (interferon gamma)
- NFATC1 (nuclear factor of activated T cells 1)
- IL2RB (interleukin 2 receptor subunit beta)
- REL (REL proto-oncogene, NF-kB subunit)
- IRF7 (interferon regulatory factor 7)
- CD27 (CD27 molecule)
- ICAM4 (intercellular adhesion molecule 4 (Landsteiner-Wiener blood group))
- TRAF5 (TNF receptor associated factor 5)
- TRAF1 (TNF receptor associated factor 1)
- TNFRSF11A (TNF receptor superfamily member 11a)
- ICAM5 (intercellular adhesion molecule 5)
- TNFRSF21 (TNF receptor superfamily member 21)
- IRAK3 (interleukin 1 receptor associated kinase 3)
- TNFSF4 (TNF superfamily member 4)
- CD70 (CD70 molecule)
- NFKBIL1 (NFKB inhibitor like 1)
- CSF1 (colony stimulating factor 1)
- NFATC3 (nuclear factor of activated T cells 3)
- FAS (Fas cell surface death receptor)
- TNFRSF8 (TNF receptor superfamily member 8)
- TNFAIP2 (TNF alpha induced protein 2)
- TNFRSF14 (TNF receptor superfamily member 14)
- CD2 (CD2 molecule)
- ELP1 (elongator acetyltransferase complex subunit 1)
- VCAM1 (vascular cell adhesion molecule 1)
- MMP9 (matrix metallopeptidase 9)
- TRAF6 (TNF receptor associated factor 6)
- NFKBIB (NFKB inhibitor beta)
- ICAM2 (intercellular adhesion molecule 2)
- IL15RA (interleukin 15 receptor subunit alpha)
- MRAS (muscle RAS oncogene homolog)
- IRF2 (interferon regulatory factor 2)
- IL1B (interleukin 1 beta)
- TNFSF13B (TNF superfamily member 13b)
- SELPLG (selectin P ligand)
- TNFRSF25 (TNF receptor superfamily member 25)
- LTB (lymphotoxin beta)
- TNFRSF1B (TNF receptor superfamily member 1B)
- IL10RA (interleukin 10 receptor subunit alpha)
- RIPK2 (receptor interacting serine/threonine kinase 2)
- IL15 (interleukin 15)
